GO term: extrinsic component of mitochondrial inner membrane
Species: Dictyostelium discoideum
Database: Gene Ontology annotations
Description: The component of mitochondrial inner membrane consisting of gene products and protein complexes that are loosely bound to one of its surfaces, but not integrated into the hydrophobic region.
Identifier: GO:0031314
Parent terms: is a extrinsic component of organelle membrane; part of mitochondrial inner membrane
Aspect: cellular component
Evidence codes: IEA electronic annotation

Genes annotated directly: located in, IEA (5):
coq3 coq4 coq5 coq6 coq7
